Organism: Macaca mulatta
Source: Gene Ontology annotations
Aspect: biological process
Evidence codes: IEA electronic annotation

Genes annotated directly (1):
- KCNA2 (potassium voltage-gated channel subfamily A member 2): involved in, IEA

GO term: regulation of circadian sleep/wake cycle, non-REM sleep
Any process that modulates the frequency, rate or extent of non-rapid eye movement sleep.
Identifier: GO:0045188
Synonyms: regulation of non-REM sleep
Parent terms: is a regulation of circadian sleep/wake cycle, sleep
Regulates: regulates circadian sleep/wake cycle, non-REM sleep
